Organism: Mus musculus
Source: Rat Genome Database disease ontology annotations
Evidence codes: IAGP association of genotype and phenotype; ISO sequence orthology

Genes annotated directly (3):
- Ggcx (gamma-glutamyl carboxylase): ISO from ClinVar PMID:25741868
- Mapk10 (mitogen-activated protein kinase 10): ISO from ClinVar
- Serpinc1: IAGP from MouseDO; ISO from OMIM; ISO from ClinVar PMID:10077734; 1 more | susceptibility, ISO PMID:3162535

Disease: antithrombin III deficiency
A thrombophilia that is characterized by the tendency to form clots in the veins.
Identifier: DOID:3755
Synonyms: antithrombin 3 deficiencies; Antithrombin 3 Deficiency; ANTITHROMBIN DEFICIENCY; Antithrombin III Deficiencies; AT3D; AT III deficiency
Parent terms: is a autosomal dominant disease; is a autosomal recessive disease; is a thrombophilia; is a blood protein disease; is a Inherited Blood Coagulation Disease
